Gene set: increased prostate gland weight
Species: Mus musculus (genes given as human orthologs)
Database: Harmonizome dataset MPO Gene-Phenotype Associations
Description: greater than average weight of the gland in males that secretes part of the seminiferous fluid (Mammalian Phenotype Ontology, MP_0004961)
Link: http://www.informatics.jax.org/searches/Phat.cgi?id=MP:0004961
Set type: phenotype
Association: gene-phenotype associations from phenotyping studies of knockout mice
Measurement: association by various assays depending on phenotype

Genes (7):
AKAP12, CYP19A1, EAF2, FGFR2, LHCGR, PRLR, SCRIB
